microRNA set: AC008592.7
Species: Homo sapiens
Database: miEAA, NPInter mature

microRNAs (1):
- hsa-miR-106a-3p
